# thioredoxin-disulfide reductase (NADPH) activity

Organism: Homo sapiens
Source: Gene Ontology annotations
Aspect: molecular function
Evidence codes: IBA biological aspect of ancestor; IDA direct assay; IEA electronic annotation; ISS sequence or structural similarity; NAS non-traceable author statement; TAS traceable author statement

Catalysis of the reaction: thioredoxin-dithiol + NADP+ = thioredoxin-disulfide + H+ + NADPH.

Genes annotated directly (7):
- NXN (nucleoredoxin): enables, IEA; IBA
- SELENOT (selenoprotein T): enables, IEA; ISS; IBA
- TXN (thioredoxin): enables, TAS
- TXNDC2 (thioredoxin domain containing 2): enables, IDA PMID:11399755
- TXNRD1 (thioredoxin reductase 1): enables, IDA PMID:8577704; TAS PMID:9671710; IEA; IBA
- TXNRD2 (thioredoxin reductase 2): enables, TAS PMID:9923614; IEA; ISS; IBA
- TXNRD3 (thioredoxin reductase 3): enables, NAS PMID:10455115; IEA; IBA

Complexes and other annotated entities (3):
- Spermatid-associated thioredoxin reductase 3 complex: enables, NAS PMID:35753352
- Mitochondrial thioredoxin reductase 2 complex: enables, NAS PMID:17512005
- Cytoplasmic thioredoxin reductase 1 complex: enables, NAS PMID:17512005

Identifier: GO:0004791
Synonyms: NADPH:oxidized thioredoxin oxidoreductase activity; thioredoxin reductase (NADPH) activity; thioredoxin-disulfide reductase (NADP) activity
Parent terms: is a antioxidant activity; is a protein-disulfide reductase [NAD(P)H] activity
